Cell type: M2 macrophage, Blood, Glioblastoma
Species: Homo sapiens
Database: CellMarker 2.0
Cell Ontology: CL:0000890
Papers: ARS2/MAGL signaling in glioblastoma stem cells promotes self-renewal and M2-like polarization of tumor-associated macrophages. Nature communications 2020 (PMID 32532977)
Tissue: Blood
Condition: Glioblastoma

Marker genes (2):
- ARG1 (arginase 1): experiment (PMID 32532977)
- MRC1 (mannose receptor C-type 1): reported as CD206; experiment (PMID 32532977)
